cyp17
Homo sapiens, Harmonizome dataset GeneRIF Biological Term Annotations

Set type: biological term
Association: gene-biological term associations from literature-supported statements describing functions of genes
Measurement: association by literature curation

Genes (31):
AR, BRCA1, COMT, CTBP1, CTBP2, CYP11A1, CYP17A1, CYP19A1, CYP1A1, CYP1B1, DGKQ, DUSP1, EGFR, ESR1, ESR2, FDX1, FOXL2, GLO1, GSTP1, HSD17B1, KLK3, NFIC, NR4A1, NR5A1, PIAS1,
PON1, PSMC3IP, SHBG, SMAD3, SREBF1, UBE2I
